# proepicardium cell migration involved in pericardium morphogenesis

Organism: Sus scrofa
Source: Gene Ontology annotations
Aspect: biological process
Evidence codes: IEA electronic annotation

The coordinated movement of a mesenchymal proepicardial cell to the surface of the developing heart.

Genes annotated directly (1):
- FLRT3 (fibronectin leucine rich transmembrane protein 3): involved in, IEA

Identifier: GO:0003345
Parent terms: is a cell migration involved in heart development; part of pericardium morphogenesis
